# Zfp850 (zinc finger protein 850)

Organism: Mus musculus
Source: DoRothEA, low-confidence levels D and E
Confidence scale: A (highest, curated) to E (lowest, predicted from motifs or co-expression)

Confidence E, positive mode of regulation (188):
Slfn1 Tceanc2 Ercc6 Tia1 Zfp623 Krcc1 Slf2 Smarcad1 Zfp260 Trip11 Ints2 Rbm48 Pigm Slfn4 Rsph3b Zfp72 Zfp3 Kbtbd6 Vps50 Zfp518a Gtf2a1 Kbtbd7 Zfp691 Trmt13 Aasdh
Zfp456 Trim2 Fam149b Scyl3 Zfp874a Rest Hycc2 Slc35b3 Cept1 Fignl1 Bhlhb9 Zfp872 Akap11 Pank2 Zfp354c Nfxl1 Ice2 Zfp112 Zfp429 Pign Rbm4b Zfp661 Eed Sass6 Zfp174
Rpap2 Zscan26 Edrf1 Eri2 Zfp182 Skp2 Slfn2 Pigv Ncoa2 Cdk13 Alg10 Spast Slc38a9 C2cd5 Jrkl Cggbp1 Wdr11 Zfp58 Zfp397 Casp8ap2 Creb1 Zfp605 Fbxo22 Slc35e2 Krit1
Zfp708 Btrc Tgds Ift80 Orc4 Tmem260 Mitd1 Snrnp48 Cd47 Zfp874b Csrnp1 Wdr5b Zfy2 Klhl12 Ap5m1 Adnp 0610030E20Rik Fancl Osgepl1 Slfn3 Saxo6 Rgs17 Cep97 Polh Zbtb41
Zfp62 Zfp14 Rad17 Wdsub1 Nsun3 Rsph3a Dffb Atg4c Nme6 Cbr4 Fastkd3 Atosa Slc25a40 Gin1 Efcab7 Togaram1 Atf7ip Zfp87 Slx4ip Ppip5k2 Usp33 Zbtb37 Zfp493 Gopc Zfp30
Mlh3 Cdc40 Rsl1 Zbtb3 Aste1 Klhl28 Rchy1 Pkn2 Zmym1 Rnf170 Zfp445 Gabpa Prr14l Cpox Bkgd Elmod2 Dcaf17 Zfp85 Zfy1 Tasor Klhl9 Cmtr2 Sike1 Zkscan3 Ptcd2
Zfp455 Zkscan4 Ttc5 Klhdc10 Stam2 Phf6 Zbtb14 Hfe Spin4 Fut10 Pus7l Mtnap1 Epg5 Etfbkmt Zfp322a Dclre1c Fpgt Bicral Ttc9c Med23 Bbs10 Rfx7 Tefm Mtrf1 Ptpn4
Trmt10b Rnasel Atm Zkscan7 Zfp273 Haus3 Trmt1l Exoc1 Tmem68 4930503L19Rik Jrk Scai Hif1an
